# beta-1,4-mannosylglycoprotein 4-beta-N-acetylglucosaminyltransferase activity

Organism: Homo sapiens
Source: Gene Ontology annotations
Aspect: molecular function
Evidence codes: EXP inferred from experiment; IEA electronic annotation; IMP mutant phenotype; ISS sequence or structural similarity; TAS traceable author statement

Catalysis of the reaction: UDP-N-acetyl-D-glucosamine + beta-D-mannosyl-R = UDP + 4-(N-acetyl-beta-D-glucosaminyl)-beta-D-mannosyl-R.

Genes annotated directly (1):
- MGAT3 (beta-1,4-mannosyl-glycoprotein 4-beta-N-acetylglucosaminyltransferase): enables, IMP PMID:19403558; EXP PMID:37632720; TAS; IEA; 1 more

Identifier: GO:0003830
Parent terms: is a acetylglucosaminyltransferase activity; is a catalytic activity, acting on a glycoprotein
